MARCHF1 (Homo sapiens): relations recorded in curated interaction databases

MARCHF1 interacts with ABCB1 (BioGRID) [PMID 33961781]; ACVR2A (BioGRID) [PMID 33961781]; ADGRL3 (BioGRID) [PMID 33961781]; ADIPOR1 (BioGRID) [PMID 33961781]; BMPR1A (BioGRID) [PMID 33961781]; BMPR2 (BioGRID) [PMID 33961781]; CD320 (BioGRID) [PMID 33961781]; CD86 (BioGRID) [PMID 21896490]; CDC34 (BioGRID) [PMID 14722266]; CSNK1G3 (BioGRID) [PMID 33961781]; EPHA3 (BioGRID) [PMID 33961781]; EPHB4 (BioGRID) [PMID 33961781]; EXD2 (BioGRID) [PMID 32877691]; FGFR2 (BioGRID) [PMID 33961781]; FGFR4 (BioGRID) [PMID 33961781]; FKBP8 (BioGRID) [PMID 32877691]; GOSR1 (BioGRID) [PMID 33961781]; GRK6 (BioGRID) [PMID 33961781]; HDAC11 (BioGRID) [PMID 34385821]; HLA-DRA (BioGRID) [PMID 18389477, 23264739]; HLA-DRB1 (BioGRID) [PMID 23264739]; HNRNPL (BioGRID) [PMID 28611215]; IFNGR1 (BioGRID) [PMID 33961781]; INSR (BioGRID) [PMID 27577745, 34603025]; JAK1 (BioGRID) [PMID 33961781].
MARCHF1 interacts with LGR4 (BioGRID) [PMID 33961781]; LRP10 (BioGRID) [PMID 33961781]; MARCHF5 (BioGRID) [PMID 32877691]; MAVS (BioGRID) [PMID 32606244]; MET (BioGRID) [PMID 33961781]; MFAP3 (BioGRID) [PMID 33961781]; MTCH2 (BioGRID) [PMID 32877691]; NDFIP1 (BioGRID) [PMID 33961781]; NDFIP2 (BioGRID) [PMID 33961781]; NOTCH1 (BioGRID) [PMID 33961781]; NOTCH2 (BioGRID) [PMID 33961781]; NOTCH3 (BioGRID) [PMID 33961781]; OCIAD1 (BioGRID) [PMID 32877691]; OTULINL (BioGRID) [PMID 31056421]; PHLPP2 (BioGRID) [PMID 35122633]; PPP2R1A (BioGRID) [PMID 17540176]; PPP2R1B (BioGRID) [PMID 17540176]; PTPRA (BioGRID) [PMID 33961781]; PTPRF (BioGRID) [PMID 33961781]; PTPRS (BioGRID) [PMID 33961781]; REEP6 (BioGRID) [PMID 33961781]; RHOT2 (BioGRID) [PMID 32877691]; RNF149 (BioGRID) [PMID 33961781]; SLC12A2 (BioGRID) [PMID 33961781]; SLC12A4 (BioGRID) [PMID 33961781].
MARCHF1 interacts with SLC25A46 (BioGRID) [PMID 32877691]; SLC26A2 (BioGRID) [PMID 33961781]; SNX27 (BioGRID) [PMID 33961781]; SNX3 (BioGRID) [PMID 33961781]; STING1 (BioGRID) [PMID 32606244]; STX10 (BioGRID) [PMID 33961781]; STX6 (BioGRID) [PMID 33961781]; STXBP1 (BioGRID) [PMID 33961781]; STXBP3 (BioGRID) [PMID 33961781]; TEX2 (BioGRID) [PMID 33961781]; TFRC (BioGRID) [PMID 23606747]; TGFBR2 (BioGRID) [PMID 33961781]; TNFRSF10A (BioGRID) [PMID 23300075]; TNFRSF10B (BioGRID) [PMID 33961781]; UBE2D1 (BioGRID) [PMID 14722266]; UBE2H (BioGRID) [PMID 14722266]; USP8 (BioGRID) [PMID 33961781]; VPS9D1 (BioGRID) [PMID 33961781]; ZNRF3 (BioGRID) [PMID 33961781].